# GOMF_RNA_POLYMERASE_CORE_ENZYME_BINDING

Organism: Mus musculus
Source: MSigDB 2026.2.Mm, GO molecular function

RNA polymerase core enzyme binding

Members (69):
Elp2, Spty2d1, Znhit6, Ctr9, Uvssa, Cdc73, Taf7, Brd4, Maf1, Ercc5, Elof1, Stk19, Scaf8, Pcf11, Drap1, Erbb2, Crebbp, Smyd3, Ccar2, Wdr43, Gtf2a1, Smyd2, Tcf4, Rprd2, Myzap,
Pcif1, Gtf2a2, Gtf2f1, Foxf2, Taf1, Edf1, Rpap2, Ercc1, Ago1, Rprd1b, Ruvbl1, Rprd1a, Scaf4, Esr1, Uri1, Ahr, Esrrb, Gpn1, Hnrnpu, Ctdp1, Dhx9, Supt4a, Leo1, Wac, Ar,
Nolc1, Ruvbl2, Fbl, Rtraf, Ago2, Gtf2b, Scaf1, Polr2m, Trp53, Ncoa3, Nop58, Tbp, Recql5, Supt4b, Paf1, Ercc4, Gtf2e2, Rtf1, Zfp326

Exact source: GO:0043175
